Organism: Homo sapiens
Source: miEAA, GO Annotations indirect mature

microRNAs (9):
hsa-miR-4668-5p hsa-miR-3613-3p hsa-miR-21-5p hsa-miR-221-3p hsa-miR-101-3p hsa-miR-374a-5p hsa-miR-590-5p hsa-miR-129-5p hsa-miR-130b-3p

microRNA set: regulation of neuronal action potential (GO:0098908)
